Organism: Mus musculus
Source: miEAA, NPInter mature

microRNAs (5):
mmu-miR-708-3p, mmu-miR-448-3p, mmu-miR-219a-5p, mmu-miR-28a-3p, mmu-miR-421-3p

microRNA set: Bmpr1a
